Organism: Homo sapiens
Source: Harmonizome dataset GWASdb SNP-Disease Associations
Set type: disease
Association: gene-disease associations by manual GWAS curation
Measurement: genetic association by data aggregation from genome-wide association and other genetic association studies

Genes (7):
- DDX39B (DExD-box helicase 39B)
- POU5F1 (POU class 5 homeobox 1)
- PSORS1C1 (psoriasis susceptibility 1 candidate 1)
- SLC22A23 (solute carrier family 22 member 23)
- LGR4 (leucine rich repeat containing G protein-coupled receptor 4)
- ITLN2 (intelectin 2)
- PTGER3 (prostaglandin E receptor 3)

Gene set: stevens-johnson syndrome
Link: http://jjwanglab.org/gwasdb/gwasdb2/gwasdb2/go_trait/DOID:0050426
